# Carcinoma, Gastric, Signet Ring Cell

Organism: Homo sapiens
Source: miEAA, HMDD precursor

microRNAs (3):
hsa-mir-665, hsa-mir-935, hsa-mir-95
